Disease: Kawasaki disease
Species: Drosophila melanogaster
Database: Alliance of Genome Resources disease annotations
Description: A lymphadenitis characterized by swelling of cervical lymph nodes in infants and young children and inflammation of medium-sized blood vessels and that symptoms of fever, congestion of ocular conjunctivae, reddening of lips, reddening of oral cavity, protuberance of tongue papillae and edema of extremities.
Identifier: DOID:13378
Synonyms: acute febrile MCLS; acute febrile mucocutaneous lymph node syndrome; infantile polyarteritis; Kawasaki's disease; Kawasaki syndrome; KD
Parent terms: is a lymphadenitis; is a syndrome; is a vasculitis; is a vascular skin disease
Evidence codes: IEA electronic annotation

Associated genes (8):
- Timp (Tissue inhibitor of metalloproteases): marker via orthology, IEA based on TIMP1 (Hsa)
- Tl (Toll): marker via orthology, IEA based on TLR4 (Hsa)
- fw (furrowed): marker via orthology, IEA based on SELP (Hsa)
- Pvr (PDGF- and VEGF-receptor related): marker via orthology, IEA based on FLT1 (Hsa)
- Dsp1 (Dorsal switch protein 1): marker via orthology, IEA based on HMGB1 (Hsa)
- Ho (Heme oxygenase): implicated via orthology, IEA based on HMOX1 (Hsa)
- Tehao (tehao): marker via orthology, IEA based on TLR4 (Hsa)
- Hsc70-1 (Heat shock protein 70 cognate 1): implicated via orthology, IEA based on HSPA1A (Hsa)
